Organism: Rattus norvegicus
Source: Gene Ontology annotations
Aspect: biological process
Evidence codes: ISO sequence orthology

Genes annotated directly (1):
- Ctnnb1 (catenin beta 1): acts upstream of or within, ISO

Further genes annotated to more specific terms (31):
- Creb1 (cAMP responsive element binding protein 1)
- Tmem38b (transmembrane protein 38B)
- Nkx2-1 (NK2 homeobox 1)
- Nfib (nuclear factor I/B)
- Wfdc2 (WAP four-disulfide core domain 2)
- Sox9 (SRY-box transcription factor 9)
- Igf1 (insulin-like growth factor 1)
- Foxa1 (forkhead box A1)
- Rbpj (recombination signal binding protein for immunoglobulin kappa J region)
- Fgf10 (fibroblast growth factor 10)
- Foxp4 (forkhead box P4)
- Fndc3b (fibronectin type III domain containing 3B)
- Lta4h (leukotriene A4 hydrolase)
- Ascl1 (achaete-scute family bHLH transcription factor 1)
- Cmtm6 (CKLF-like MARVEL transmembrane domain containing 6)
- Sav1 (salvador family WW domain containing protein 1)
- Klf2 (KLF transcription factor 2)
- Rbbp9 (RB binding protein 9, serine hydrolase)
- Agr2 (anterior gradient 2, protein disulphide isomerase family member)
- Foxp1 (forkhead box P1)
- Aimp2 (aminoacyl tRNA synthetase complex-interacting multifunctional protein 2)
- Ncor2 (nuclear receptor co-repressor 2)
- Col6a1 (collagen type VI alpha 1 chain)
- Foxa2 (forkhead box A2)
- Hoxa5 (homeo box A5)
- Thrb (thyroid hormone receptor beta)
- Thra (thyroid hormone receptor alpha)
- Spdef (SAM pointed domain containing ets transcription factor)
- Gata6 (GATA binding protein 6)
- Grhl2 (grainyhead-like transcription factor 2)
- Yap1 (Yes1 associated transcriptional regulator)

GO term: lung cell differentiation
The process in which relatively unspecialized cells, e.g. embryonic or regenerative cells, acquire specialized structural and/or functional features of a mature cell found in the lung. Differentiation includes the processes involved in commitment of a cell to a specific fate.
Identifier: GO:0060479
Synonyms: pulmonary cell differentiation
Parent terms: is a cell differentiation; part of lung development
Child terms with annotated genes: lung epithelial cell differentiation (31)
